Set: NICOTINE
Species: Homo sapiens
Database: Enrichr library DGIdb Drug Targets 2024
Set type: protein targets of a drug or compound
Resource: https://dgidb.org/

Genes (38):
- ABCB1 (ATP binding cassette subfamily B member 1)
- AFP (alpha fetoprotein)
- APOE (apolipoprotein E)
- BAX (BCL2 associated X, apoptosis regulator)
- BDNF (brain derived neurotrophic factor)
- CDKN1A (cyclin dependent kinase inhibitor 1A)
- CHAT (choline O-acetyltransferase)
- CHRNA10 (cholinergic receptor nicotinic alpha 10 subunit)
- CHRNA2 (cholinergic receptor nicotinic alpha 2 subunit)
- CHRNA4 (cholinergic receptor nicotinic alpha 4 subunit)
- CHRNA7 (cholinergic receptor nicotinic alpha 7 subunit)
- CHRNA9 (cholinergic receptor nicotinic alpha 9 subunit)
- CHRNB2 (cholinergic receptor nicotinic beta 2 subunit)
- CP (ceruloplasmin)
- CREB1 (cAMP responsive element binding protein 1)
- CYP2D6 (cytochrome P450 family 2 subfamily D member 6 (gene/pseudogene))
- CYP3A4 (cytochrome P450 family 3 subfamily A member 4)
- DBH (dopamine beta-hydroxylase)
- DDIT3 (DNA damage inducible transcript 3)
- DRD1 (dopamine receptor D1)
- DRD4 (dopamine receptor D4)
- E2F1 (E2F transcription factor 1)
- ELANE (elastase, neutrophil expressed)
- EPB41 (erythrocyte membrane protein band 4.1)
- FMO1 (flavin containing dimethylaniline monoxygenase 1)
- GRIN3A (glutamate ionotropic receptor NMDA type subunit 3A)
- HTR3B (5-hydroxytryptamine receptor 3B)
- MAOA (monoamine oxidase A)
- NR4A1 (nuclear receptor subfamily 4 group A member 1)
- NRG1 (neuregulin 1)
- NRXN1 (neurexin 1)
- NTF3 (neurotrophin 3)
- POR (cytochrome p450 oxidoreductase)
- SLC6A3 (solute carrier family 6 member 3)
- TGFB1 (transforming growth factor beta 1)
- UGT1A4 (UDP glucuronosyltransferase family 1 member A4)
- UGT1A7 (UDP glucuronosyltransferase family 1 member A7)
- VHL (von Hippel-Lindau tumor suppressor)
